Transcription factor: SOX6 (SRY-box transcription factor 6)
Species: Homo sapiens
Database: ChEA3 tissue library, muscle
Content: genes co-expressed with the factor in samples of this tissue

Co-expressed genes (300):
DDI2, USP24, ABCA5, PRKAA2, KIF1B, TUT4, CMYA5, FHIP1A, CH17-472G23.4, NEB, PYGO1, EGF, DMD, SAR1B, RORA, DENND2C, ZBTB44, SLC16A10, COL4A3, MYPN, UBN2, UBR3, CLASP1, SPPL2A, B3GALNT2,
CLASP2, PDE4DIP, PCM1, RMND5A, USF3, RALGAPA2, ANO5, ZC3H6, TDRD3, USP25, ADCY2, UBR2, RASGRP3, EYA4, CEP350, SLC7A2, HECTD1, PPM1L, PPM1A, ABCC9, PDE4D, FILIP1L, PDE7A, USP13, UNC13B,
AFF1, VPS13D, RALGAPA1, PPP1R3A, GCFC2, ESR1, N4BP2L2, TP63, CDKAL1, TXLNB, ATP8A1, MAP2K6, SSH2, DAPK2, SP4, KIAA1217, ZYG11B, TNKS2, NR3C2, CXCR6, TTN, AKAP6, VWA8, ZXDC, AC013461.1,
PIAS2, PCMTD1, MYOM2, KLHL24, KMT2C, RIF1, SOS2, DYRK1A, LIMCH1, KLHL31, ECPAS, SVIL, ELF2, TMEM14EP, CLIP1, HERC1, RP11-213G2.3, ATP8A2P2, PTPN4, RPS6KA3, AKAP9, NEU3, SMYD4, PATJ, BICRAL,
CNOT4, PLCL2, ARID1B, VPS13A, HSPBAP1, MED13, UBE3A, MBNL1, NEK10, UNC13C, WDR7, CEP85L, BEST3, ITGAD, SETBP1, INSR, AC096949.1, PCNT, SPATA31G1, OTUD7B, BRD10, KPNA4, USP6, SIX4, USP54,
FGGY, TACC2, EPC1, RC3H1, ASH1L, ZBTB16, LRRC30, SMARCA2, CECR2, TSPYL6, GTF2IRD2B, ITIH6, PPP2R3A, IKZF2, ROCK2, PCBD2, SLCO5A1, MTMR3, FBXW7, USP47, NRDE2, SYNE2, CEP68, TATDN2P3, CLTCL1,
ADAM20, MTPAP, F8, NHLRC2, USP15, MFSD1P1, HIVEP2, PDLIM3, STAG3, GIGYF2, NRAP, ARL17B, SNRPGP4, KIAA0232, MRPS30, RNF144B, BKGD, ANKAR, MAP4, KALRN, NR1D2, CPEB3, DPH6, ZNF780B, LIFR,
GANC, RYR1, SFMBT1, ZFYVE26, PPARGC1B, TMCC1, TNRC6C, ACOX1, ZNF33A, ANK2, PPARA, KANSL1L, REV1, FOXN3, PM20D2, CLK4, TTC21B, SMAD4, ZBTB20, ZCCHC2, ESR2, MDN1, LRRC37A2, LNPEP, CTD-2540L5.9,
MPV17L, TOGARAM1, KIAA0408, MRTFB, ZNF91, PALMD, SPTB, VPS8, GS1-115G20.2, ATP1A2, FAM185A, ASB11, MTMR10, MYBPC1, TMEM131L, SNX13, MKRN5P, CIPC, MTUS1, RAB21, SCAPER, KCNJ2, SRMP2, DIAPH2, USO1,
RP11-766F14.2, PPP1R9A, SLC60A2, ADRB2, APPL1, MYO18B, MLANA, MARCHF6, NFIA, MIA2, PER2, ZNF782, ASB18, CACUL1, INO80D, AMY2B, TRDN, FBXO40, DTNA, ATG2B, ZNF680, TCP11L2, PCDHGA8, HIPK3, XIRP2,
NAA16, CACNA1S, SALL4P7, PCDHGB8P, RYR3, LARP4B, PKD2L2, ETFBKMT, FOXJ3, AC107081.1, LMOD2, TBC1D4, RP11-18B3.2, ZBTB43, PSME4, MORC3, ARHGAP10, KDM7A, MLIP, ATG14, SLC49A4, THRB, DPP8, LRRC2, HOOK3,
GS1-410F4.5, PLA2G4C, ZZEF1, ZBTB25, GREB1L, GHR, SNX27, ZNF280D, KLHL8, CACNA2D1, UBXN2A, SHE, OTUD4, ATOSA, EXOC6, ZNF407, KANSL1, SLC8A3, ELK4, NAA25, DNAJC16, SECISBP2, RNF115, CARD8, RP1-106C24.1
